Gene set: PMC7177258 F3
Species: Homo sapiens
Database: Enrichr library PFOCR Pathways 2023
Study: PMC7177258
Set type: genes read from a pathway figure of a published paper
Resource: https://pfocr.wikipathways.org/

Genes (10):
ATF2, AXIN2, JUN, LGR5, NANOG, SMAD2, SMAD3, TF, TRF, WNT3A
